Rinderpest virus (strain L): curated Gene Ontology annotations
Source: UniProt-GOA
Evidence codes: ISS sequence or structural similarity

host cell cytoplasm (cellular component, GO:0030430)
- N (Nucleoprotein): located in, ISS
